# regulation of proton transport

Organism: Rattus norvegicus
Source: Gene Ontology annotations
Aspect: biological process
Evidence codes: IDA direct assay; ISO sequence orthology

Any process that modulates the frequency, rate or extent of proton transport into, out of or within a cell, or between cells, by means of some agent such as a transporter or pore.

Genes annotated directly (4):
- Il13 (interleukin 13): involved in, IDA PMID:11739109
- Il4 (interleukin 4): involved in, IDA PMID:11739109
- Slc36a2 (solute carrier family 36 member 2): involved in, IDA PMID:20691150
- Atp4a (ATPase H+/K+ transporting subunit alpha): acts upstream of or within, ISO

Further genes annotated to more specific terms (3):
Slc9a6, Phb2, Dmxl2

Identifier: GO:0010155
Parent terms: is a regulation of monoatomic cation transmembrane transport
Regulates: regulates proton transmembrane transport
Child terms with annotated genes: regulation of synaptic vesicle lumen acidification (2); regulation of cytochrome-c oxidase activity (1)
